microRNA: rno-miR-1896
Species: Rattus norvegicus
Database: miRDB v6.0
Method: targets predicted by MirTarget, scored from 50 to 100; a score above 80 is most likely real

Predicted targets, score 80 to 90 (25):
Tmem178b, Zfp112, Coro6, Exoc2, Chtf8, Gigyf1, Ago1, Zfp579, Phlda2, Cx3cl1, Prdx2, Polrmt, Myo19, Hapstr1, Nat2, Syngr4, Dnajc27, Dda1, L1cam, Nav2, Letm1, Ulk1, Kcnj6, Gca, Stk26

Predicted targets, score 90 to 100 (9):
Capn7, Celf5, Fbxo46, Lrp6, Rph3al, Slc6a8, Vom2r31, Vom2r32, Ywhah

Transcript models since retired from RefSeq, score 80 or more (1):
- NM_001134410
